Gene set: gamma-aminobutyric acid receptor clustering (GO:0097112)
Species: Caenorhabditis elegans
Database: WormEnrichr library GO Biological Process AutoRIF Predicted zscore
Set type: genes predicted for the term from their co-expression with genes already linked to it

Genes (200):
daf-37, slo-2, flp-1, dyn-1, hif-1, gar-2, pgal-1, nep-11, F21D12.3, dgk-1, jnk-1, kcc-2, eat-4, frpr-9, shl-1, qui-1, nep-21, T12A7.2, madd-4, glr-5, pll-1, cho-1, ckr-1, unc-104, tax-6,
gpa-7, lgc-39, unc-25, cha-1, nssp-70, unc-36, marc-5, ckr-2, glb-25, cab-1, tmem-132, F32B5.7, K05F1.6, scd-2, tbc-16, mpz-1, twk-17, exp-2, Y64G10A.7, unc-103, rab-3, snt-4, cah-2, unc-58, kvs-3,
gpcp-1, gbb-1, lgc-46, srsy-2, F10E7.9, ZC581.9, apt-9, sad-1, ncx-4, npr-18, F20A1.4, mgl-3, lron-5, unc-80, egl-21, W05H12.1, kcnl-1, nlp-14, bug-1, F59F5.5, jip-1, unc-7, npr-16, sul-2, snet-1,
unc-14, olrn-1, unc-2, rgs-6, inx-1, flp-9, gpr-158, trk-1, cpna-5, ilcr-1, Y54G2A.26, ubc-17, gar-1, gbb-2, npr-3, cest-19, sipa-1, tyra-3, glr-1, pdfr-1, syd-1, kcnl-3, lron-14, DH11.5, ZK721.3,
clh-2, C03H5.6, daf-5, drn-1, pde-4, unc-41, unc-9, dop-2, nrx-1, K09E4.4, npr-2, sol-1, clip-1, lim-9, npr-7, ida-1, ptl-1, egl-2, unc-73, unc-77, twk-2, mec-1, unc-13, prhg-1, T28D6.5,
glb-24, C26D10.6, glc-3, slo-1, mec-4, frm-3, unc-18, klp-4, npr-27, nca-2, aex-3, ccb-1, cla-1, unc-64, mfsd-6, dgk-5, rbf-1, sbt-1, tom-1, nrsn-1, cah-6, pghm-1, nep-26, rpy-1, F54G2.1,
twk-39, pitp-1, acy-2, trp-2, seb-3, lge-1, twk-43, kin-1, tmc-1, fmil-1, unc-10, tbc-8, mec-18, rga-6, H11E01.3, Y73F8A.5, mec-7, cdka-1, lgc-58, unc-1, plc-1, F19C6.3, tpa-1, unc-79, cmk-1,
dop-1, dop-5, egl-8, dgk-3, pdf-1, unc-31, rhgf-1, lgc-56, abts-3, K02F2.5, ZK265.7, arcp-1, pde-1, rimb-1, amt-3, tag-180, lev-10, F28E10.1, dmsr-8, VM106R.1, cal-4, frm-8, H10E21.5, ptp-3, F54C9.7
